Gene list: protein localization to cilium
Species: Homo sapiens
Database: Harmonizome dataset GO Biological Process Annotations
Description: A process in which a protein is transported to, or maintained in, a location within a cilium. (Gene Ontology, GO_0061512)
Link: http://amigo.geneontology.org/amigo/term/GO:0061512
Set type: biological process
Association: gene-biological process associations from curated gene annotations
Measurement: association by literature curation

Genes (15):
- IFT122 (intraflagellar transport 122)
- BBS4 (Bardet-Biedl syndrome 4)
- GFY (golgi associated olfactory signaling regulator)
- TBC1D32 (TBC1 domain family member 32)
- ATP6V1D (ATPase H+ transporting V1 subunit D)
- TUB (TUB bipartite transcription factor)
- BBS1 (Bardet-Biedl syndrome 1)
- IFT140 (intraflagellar transport 140)
- ARL6 (ARF like GTPase 6)
- SNX10 (sorting nexin 10)
- BBS9 (Bardet-Biedl syndrome 9)
- IFT20 (intraflagellar transport 20)
- TTC21B (tetratricopeptide repeat domain 21B)
- BBS2 (Bardet-Biedl syndrome 2)
- SPATA7 (spermatogenesis associated 7)
